Gene list: regulation of ERK1 and ERK2 cascade (GO:0070372)
Species: Drosophila melanogaster
Database: FlyEnrichr library GO Biological Process 2018
Set type: genes annotated to a Gene Ontology biological process

Genes (32):
btl, cnk, Ror, Ret, sNPF-R, InR, CG10702, Ddr, sev, Lnk, Pde8, drl, Ptp61F, CG3277, Drl-2, alph, htl, Cdc37, Egfr, Eph, Raf, PTP-ER, sNPF, Nrk, Cad96Ca,
dnt, ATPsynD, Tie, tor, Alk, Pvr, M1BP
